# replication fork reversal

Organism: Aspergillus nidulans FGSC A4
Source: Gene Ontology annotations
Aspect: biological process
Evidence codes: IBA biological aspect of ancestor; ISS sequence or structural similarity

Replication fork processing that involves the unwinding of blocked forks to form four-stranded structures resembling Holliday junctions, which are subsequently resolved.

Genes annotated directly (3):
- rad5: involved in, ISS
- pif1: involved in, IBA
- ANIA_03653 (bifunctional ATP-dependent DNA helicase/ssDNA endodeoxyribonuclease DNA2): involved in, IBA

Identifier: GO:0071932
Parent terms: is a replication fork processing
